AC005786.7
Homo sapiens, miEAA, NPInter mature

microRNAs (8):
hsa-miR-16-1-3p, hsa-miR-378h, hsa-miR-378c, hsa-miR-378b, hsa-miR-4770, hsa-miR-143-3p, hsa-miR-103a-2-5p, hsa-miR-6088
